Organism: Homo sapiens
Source: Enrichr library lncHUB lncRNA Co-Expression
Set type: genes whose expression correlates most with the named gene across public RNA-seq samples
Resource: https://amp.pharm.mssm.edu/lnchub/

Genes (100):
ACAD11, ACADL, ACADVL, ACBD4, ADSS1, AGBL3, ALDH3A2, ALKAL2, ALPK2, ANGPTL4, ARL6IP4, ARMC12, ASPA, BANP, BHMT2, BNIP3, C12orf43, C2CD2, CBLN3, CCS, CDK18, CDK3, CES3, CES4A, CGREF1,
CHST13, CIDEB, CLEC18A, CLEC18C, CMC4, CNBD2, COL23A1, COXFA4L2, CYP21A2, CYP2J2, DAB2, DECR2, ECHDC2, EIF4EBP3, ENPP3, EXOC3L1, FAM193B, FBXO17, FDXR, FOXD4, GAL3ST1, GALT, GAMT, GNPTG, HAAO,
HPCAL1, HPN, HSF4, HYI, IFITM10, INSR, ISOC2, KCNJ5-AS1, KHK, KRABD3, MLYCD, MRPL23, MRPL40, MST1, MTCP1, NNMT, NOL3, NPHP3-ACAD11, NR1H4, OGFOD2, PHKA2, PLIN2, PNCK, RAB24, RBP5,
SEMA5B, SERPINF2, SLC17A4, SLC25A1, SLC28A1, SLC37A4, SLC47A1, SLC4A3, SLC5A9, SLC6A13, SLC6A3, SLC8B1, SMPDL3A, SPAG4, SPSB3, ST20-MTHFS, TCEA3, TMEM120A, TMEM140, TMEM176A, TMEM37, TRAPPC4, UROD, WDR13, ZNF395

Gene set: PHKA2-AS1
